Organism: Homo sapiens
Source: ChEA3 tissue library, osteoblast
Content: genes co-expressed with the factor in samples of this tissue

Co-expressed genes (300):
NUFIP1, ABCE1, PDSS1, PPP1R8, PGBD1, DDX21, MARS2, CCT6A, DDX31, ARMC1, CHUK, DOLPP1, PIGW, OSBPL11, NKRF, URB2, SLC25A15, GNL3, PAK1IP1, DSCC1, NARS2, EIF2S1, TRMT6, LTV1, DLAT,
AMD1, FARSB, PINX1, LRRC40, DKC1, FANCB, FBXO45, RPAP3, API5, RRN3, TSN, BEND3, NOL11, TRMT10A, MIS12, DHX15, SHLD3, YRDC, STK26, ZNF35, POLR1F, ZBTB42, RMI1, PWP1, EIF2B3,
PSMD1, AIMP2, ENOPH1, EXO5, RIOK2, SLF1, WDR3, DIMT1, GLMN, NIFK, DCLRE1B, MCM6, PUS7, PSMC2, BAZ1A, POLR1E, CNOT9, RTN4IP1, SRFBP1, PLRG1, ZNF830, CCNJ, E2F3, ZBTB9, NANP,
ORC5, MAPRE1, BZW2, HSF2, DCUN1D5, ZW10, EIF3J, MEMO1, GNL2, RNGTT, WDR53, FASTKD3, SLC35B1, ALG8, NAA15, MAK16, DCPS, EIF1AX, C4orf46, LAPTM4B, DERL2, PSME3, DDX18, DCAF12, TRA2B,
RNF138, RIOK1, RAMAC, NPM1P9, GLCE, UBR7, NETO2, MRM2, FIGNL1, OBI1, LSM11, HNRNPR, ALKBH2, NUP153, TMSB4X, BCL11A, DHX9, SELENOI, MCMBP, CSTF2, OTUD6B, STRAP, KPNA3, MRPL19, ACAA2,
RPP40, BNC1, NOLC1, SMIM13, ATRIP, PBDC1, CCT5, NOL10, KDM4D, ZC3HC1, ZWILCH, FBXO4, PPP3R1, TAF5, COIL, ALX1, GPHN, PLEKHO1, POLR3F, GTF2H3, UBE2K, OGFOD1, DDX10, CTC-429P9.4, CHST10,
POLR1B, ZNF749, SMIM15, TRIP4, RNF182, TOPBP1, AAGAB, UCHL5, MRPL15, CEP83, SRPRB, POP1, SEPHS1, TRMT10C, CNOT6, LYPLA1, RABIF, ZNF256, DYNC1LI1, NTAQ1, TFB2M, CCT8, RP11-529K1.3, REEP1, NAA50,
NRAS, MTFR1, NUDCD1, RP11-15H20.8, MTREX, CFAP58, SLC18A2, SRP72, SRSF1, USP1, PMS2P1, INTS7, MRPL3, PUM3, PAQR4, VTA1, TRPC3, PPP2CA, EDA, DDX1, HMGB1P3, HYLS1, TEC, ZNF473, EPHB2,
SOX11, PRPF4, SLBP, GPATCH11, MORF4L1, MTMR6, CITED1, TRIM61, FAM222A, SHLD1, CUL2, SNX4, CCNE2, TOMM20, FH, ZNF443, SPRTN, JADE3, DCK, UBE2FP1, RAD54B, MTERF3, HPF1, TUBB, CTD-2021K4.1,
GPRIN1, RHOC, HSD3B1, C1orf74, SASS6, ZNF280B, RANBP6, RP11-864I4.1, HTR7, LRRCC1, SNX12, RP11-73M18.2, PSMD11, SLC27A4, USP13, DOK2, ATXN10, NT5C3A, TIPRL, MRPS35, GTPBP4, BYSL, RNF34, LRRC59, EXOSC9,
MTCH2, ZNF22, ZIK1, CBX3, SUSD4, HNRNPAB, RADX, NAF1, GTF3C2, SERBP1, MCTS2, PNO1, TMEM177, RIOX2, CCNJL, ARPC4, ALG10, PIGH, PDXP, UBE2N, NCBP1, GSPT1, CFL1, GOLT1B, ICAM3,
LIPI, HDAC2, BRI3BP, IQCB1, PHF6, ACTR5, CEP15, FDXACB1, NR2C2AP, ABRAXAS2, ING3, MARCKSL1, C11orf58, PIGC, PGM2, OSBPL6, ARPC2, CDC23, NDUFAF5, GSTCD, FANCM, NUP160, PDCD11, EEF2KMT, DUSP12

Transcription factor: ZNF670 (zinc finger protein 670)
